Compound: CEFSULODIN
Species: Homo sapiens
Database: Probes & Drugs

Targets (21):
- APEX1 (apurinic/apyrimidinic endodeoxyribonuclease 1): biochemical pActivity 4.85
- MRCB: inhibitor; drug target
- LMNA (lamin A/C): biochemical pActivity 6.1
- KDM4E (lysine demethylase 4E): biochemical pActivity 4.6
- MRDA: inhibitor; drug target
- DACC: inhibitor; drug target
- KMT2A (lysine methyltransferase 2A): biochemical pActivity 4.55
- MRCA: inhibitor; drug target
- L3MBTL1 (L3MBTL histone methyl-lysine binding protein 1): biochemical pActivity 7.01
- GRK2 (G protein-coupled receptor kinase 2): biochemical pActivity 7.16
- TPT1 (tumor protein, translationally-controlled 1): biochemical pActivity 5.77
- GAA (alpha glucosidase): biochemical pActivity 5.1
- NFO: biochemical pActivity 5.75
- POLB (DNA polymerase beta): biochemical pActivity 5.0
- TDP1 (tyrosyl-DNA phosphodiesterase 1): biochemical pActivity 4.95
- MAPT (microtubule associated protein tau): biochemical pActivity 6.8
- FTSI: inhibitor; drug target
- PTPN11 (protein tyrosine phosphatase non-receptor type 11): biochemical pActivity 4.98
- DACB: inhibitor; drug target
- DACA: inhibitor; drug target
- PTPN6 (protein tyrosine phosphatase non-receptor type 6): biochemical pActivity 4.68
